# small GTPase binding

Organism: Gallus gallus
Source: Gene Ontology annotations
Aspect: molecular function
Evidence codes: IBA biological aspect of ancestor; IEA electronic annotation; ISS sequence or structural similarity

Binding to a small monomeric GTPase.

Genes annotated directly (5):
- CYFIP1 (cytoplasmic FMR1 interacting protein 1): contributes to, IEA | enables, IEA
- HACE1 (HECT domain and ankyrin repeat containing E3 ubiquitin protein ligase 1): enables, ISS
- NCKAP1 (NCK associated protein 1): contributes to, IEA
- PAK1 (p21 (RAC1) activated kinase 1): contributes to, IEA
- RAB8A (RAB8A, member RAS oncogene family): enables, ISS

Genes annotated directly: enables, IEA (145):
RCC1, PLCE1, RAB11FIP1, SORL1, DOCK7, RIMS4, USP6NL, RAB11FIP3, RAB7L1, UNC13D, EXOC5, SRGAP1, HPS4, XPO4, USP33, MTSS1L, STRIP1, NCF2, SYTL5, ARHGEF2, KPNB1, OCRL, ROCK1, LOC419677, DNM1L,
TBC1D30, ECT2, DENND1A, EXOC2, DAAM2, EVI5, RAB34, ARHGEF16, XPO6, ANKRD27, DENND1B, RUSC2, CSE1L, IPO13, HPS6, SYTL2, ULK1, RNF41, ACAP2, RPTOR, SYTL4, IPO8, IPO9, TBC1D7, AP1G1,
BICDL1, PEX5L, RIMS2, FMNL1, XPO5, DEPDC5, MYO1C, NDRG1, RALBP1, SYTL2L, C9orf72, INF2, DGKI, IQGAP2, RAP1GAP1, IQGAP3, A0A8V0ZBQ3, CDC42SE1, DIAPH2, TNPO1, FMNL2, CYRIA, IPO7, SRGAP2, RASSF1,
WDR44, TBC1D20, MYO9B, NOXA1, CDC42SE2, DIAPH3, CYFIP2, RASGRP3, ROCK2, NGFR, PAK2, RPH3AL, GARRE1, SYTL1, SIKE1, BICD1, ABCA1, NOX1, PIH1D2, PRKCH, XPO1, RPH3A, AKAP13, ARHGDIB, MLPH,
MAPKAP1, CAV1, IFT20, FAM49B, RAF1, MYRIP, RNF152, WHAMM, RBSN, CIB1, SGSM2, RAB11FIP5, XPOT, AP3M1, PICALM, GAS8, LZTR1, XPO7, LRRK2, SYTL3, RAB11FIP2, TBC1D13, EXPH5, DAAM1, RANBP10,
IPO11, EXOC8, TNPO3, RIMS3, RIMS1, YIPF1, TSC2, NUTF2, PKN2, RTKN, RAPGEF6, LOC107049717, GOLGA5, MYCBP2, RHOBTB3, RAB11FIP4, RIC1, SGSM1, PKN3, LOC100859848

Genes annotated directly: enables, IBA (28):
ALS2L GAPVD1 EHBP1L1 A0A8V0ZMJ5 RILPL2 EHBP1 TBC1D2B C15orf62 DOCK3 TRIP11 PLEKHG3 CDC42EP4 PLEKHG1 CCDC186 GOLGA4 CDC42EP3 DENND10 RILPL1 KNTC1 LOC423110 DOCK2 DOCK5 RIN2 GIT1 DOCK2B
VPS9D1 TBC1D10A CDC42EP1

Genes annotated directly: enables, IEA; IBA (5):
DENND5B, GGA2, DENND5A, GGA3, GGA1

Genes annotated directly: enables, IBA; IEA (15):
ALS2, ANKFY1, CDC42EP2, DOCK4, EVI5L, MICALL1, MICALL2, RAB3GAP2, RABGAP1, RABGAP1L, RANGAP1, RCC2, RILP, RIN3, SGSM3

Identifier: GO:0031267
Parent terms: is a GTPase binding
